TIGD6 (tigger transposable element derived 6)
Homo sapiens, ChEA3 tissue library, liver

Content: genes co-expressed with the factor in samples of this tissue

Co-expressed genes (300):
PSMG1, TP53RK, IER3IP1, ZBED8L, DEGS1, EIF2B1, TAF9, GTF2H1, RP11-173M1.5, DCUN1D5, RARS1, SMG8, UNC50, BRAP, C18ORF21, RAE1, CBX3P3, CDK5, SERF1B, POGLUT2, MKS1, SPRTN, MAPKAP1, CLP1, PHAX,
DNAAF8, ZCCHC4, ZNF547, YIPF5, PSMD1, RP11-507K13.6, TTC1, HARS1, ZBED8, TAF1B, P4HA2, TRAM1L1, FAF2, KDELR3, SARS1, MKRN2, ATP6V1H, RP11-73M18.2, ANAPC13, NIPA2, FDX2, REXO2, CDC23, MRM2, EMC7,
CDIN1, CHCHD3, UQCC4, UBE2E2, NARS1, PHOSPHO2, CCL7, RP1-161N10.1, NABP2, GARS1, RPUSD2, LMAN2L, DOLK, TSEN15, XPOT, SPATA24, FANCF, PRKAG1, GNPDA1, PPP2CA, SCG2, MAD2L2, TOR1A, PCGF1, SMIM20,
RNF216P1, RP11-404F10.6, CENPS, ARF4, MFAP1, SLC7A6OS, IKBIP, AL365181.1, TDG, HARBI1, GLRX2, ZKSCAN8P1, YTHDF2, TUBD1, RBM45, CFAP184, CREB3, TMEM117, CPSF4L, FKBP14, UBLCP1, EPRS1, UQCC6, NF2, HPSE2,
FAM114A2, RGS20, YARS1, TRAPPC3, TSACC, NGRN, AC074367.1, ILF2, ZDHHC16, SEC13, TTF1, C8orf48, RNASEH1, CSRP2, ERGIC2, EXOSC1, PRAF2, PI4K2A, KDELR2, IARS1, LRR1, PARS2, WFDC10B, AAR2, OSTC,
TYRP1, SERF1A, AKIP1, SDF2, IFT20, LSM5, FAM218A, ARL2BP, ETF1, SEC22A, MESD, TMEM126A, KATNA1, RP11-325P15.2, CCT6A, PEX12, DENND10, FBXO22, HPF1, AC004754.3, TCEA1, DCAF13, TMEM243, ZSCAN16, OR4A49P,
KRT10, PDCL, ARMC1, PGBD1, COPZ1, TAF11, SNX32, TM2D1, RP5-1042K10.12, RAD1, DSTYK, CD63, RP11-110J1.2, GABRB1, TIMMDC1, AIMP2, PISD, CWC27, TMEM186, ZNF473, LRRC71, RP11-411B10.8, RIOK2, GPX8, EEF1AKMT1,
HSPE1-MOB4, PTPMT1, DUSP12, RP4-799G3.1, SLC25A14, ERI1, RP11-834C11.12, PRDX1, BCAS2, C10orf88, DIRC1, COPS8, CCDC43, RP13-565O16.2, EID2, TMEM190, POFUT3, TAF12, PSMD11, MED19, EMC4, ADAM18, ZNF425, NUP54, RAMAC,
COPS3, BABAM1, AGGF1, ALKBH4, RTN4IP1, SRP19, TRIM32, YARS2, OSTN, ALKBH3, RTCB, TRIM37, TEFM, REXO4, H2AZ1, DRG1, NIF3L1, CENPQ, DDX1, RCN2, COA7, ANKRD36P1, GPR62, SLC25A17, ZBTB9,
BAG2, POP1, CPSF3, IGFBP6, ZCRB1, GPM6B, FKBP7, CCDC51, GTF2F2, RP11-69I13.1, NSMAF, HACD1, RP11-119H12.5, C2orf76, TMEM216, DENR, SPRR2E, SRSF9, YBEY, CAPNS2, NME6, FAM120AOS, MTNAP1, ZCCHC10, C1orf216,
CCT2, TBC1D19, NUDCD1, PPIC, MARS1, ZNF416, PFDN1, DDX31, TMEM237, RUVBL1, PSMA1, POP4, SEC22C, TUBG1, PSMA4, PTDSS1, IMMP1L, RPS15AP32, ST6GALNAC5, BCAT1, PUSL1, PWP1, TPBG, ZC2HC1A, RPP30,
RPL36P1, WDR20, COX7A2P2, PRMT6, KHDC1, EXOC1, HSPA8, CDK4, FAM89A, SLBP, COA8, RP11-318K12.3, NAA35, RP11-474G23.1, SDAD1, GPKOW, PRAC2, ELP6, AC009502.1, RRAGA, OGFOD1, HIKESHI, PDCD2, ATPAF2, POLR1F
